# Granulocyte, Bone marrow

Organism: Mus musculus
Source: CellMarker 2.0
Tissue: Bone marrow
Condition: normal

Marker genes (15):
- Camp (cathelicidin antimicrobial peptide): experiment (PMID 32470390)
- Cd48 (CD48 antigen): experiment (PMID 23226623)
- Cebpa (CCAAT/enhancer binding protein alpha): experiment (PMID 32470390)
- Cebpe (CCAAT/enhancer binding protein epsilon): experiment (PMID 32470390)
- GR1: experiment (PMID 31412241)
- Itgam (integrin alpha M): reported as MAC1; experiment (PMID 31412241)
- Ltf (lactotransferrin): experiment (PMID 31291568)
- Ly6g (lymphocyte antigen 6 family member G): experiment (PMID 32470390)
- Lyz1 (lysozyme 1): experiment (PMID 32859930)
- Ngp (neutrophilic granule protein): experiment (PMID 31291568)
- Pglyrp1 (peptidoglycan recognition protein 1): experiment (PMID 32470390)
- Rhou (ras homolog family member U): experiment (PMID 32470390)
- S100a8 (S100 calcium binding protein A8 (calgranulin A)): experiment (PMID 32470390)
- Trem3 (triggering receptor expressed on myeloid cells 3): experiment (PMID 32470390)
- Wfdc21 (WAP four-disulfide core domain 21): reported as 1100001G20Rik; experiment (PMID 32470390)

Cell Ontology: CL:0000094
Papers: Growth factor independence 1 (Gfi1) regulates cell-fate decision of a bipotential granulocytic-monocytic precursor defined by expression of Gfi1 and CD48. American journal of blood research 2012 (PMID 23226623) | Dissecting Immune Circuits by Linking CRISPR-Pooled Screens with Single-Cell RNA-Seq. Cell 2016 (PMID 27984734) | Mapping Distinct Bone Marrow Niche Populations and Their Differentiation Paths. Cell reports 2019 (PMID 31291568) | m 6 A RNA Methylation Maintains Hematopoietic Stem Cell Identity and Symmetric Commitment. Cell reports 2019 (PMID 31412241) | Extensive Remodeling of the Immune Microenvironment in B-cell Acute Lymphoblastic Leukemia. Cancer cell 2020 (PMID 32470390) | A clustering-independent method for finding differentially expressed genes in single-cell transcriptome data. Nature communications 2020 (PMID 32859930)
